OXA-22
Homo sapiens, Probes & Drugs

Targets (5):
- THPO (thrombopoietin): biochemical pActivity 5.0
- CHRM2 (cholinergic receptor muscarinic 2): cellular pActivity 5.68
- CHRM5 (cholinergic receptor muscarinic 5): cellular pActivity 4.88
- CHRM1 (cholinergic receptor muscarinic 1): cellular pActivity 4.96
- TSHR (thyroid stimulating hormone receptor): biochemical pActivity 4.5
